# SQUAMOUS CELL LUNG CARCINOMA

Organism: Homo sapiens
Source: Enrichr library GWAS Catalog 2025
Set type: genes mapped to variants associated with a trait
Resource: https://www.ebi.ac.uk/gwas

Genes (104):
ABCG2 ABHD2 ADAMTS7 ADAR AKR1C1 APOM BRCA2 BTN3A2 BTN3A3 CARMIL1 CATSPER2 CDCA7L CHEK1 CHRNA3 CHRNB4 CLPTM1L COBL CYP2A6 DAB2IP DBH DCAF8 DIPK2A ECPAS EDN2 ELAC2
ERLIN1 FRY GLIS3 GNL1 GNPDA1 GPX6 H1-4 H2AC6 H4C8 HCN1 HDGFL1 HIVEP3 HLA-A HLA-C HLA-DMB HLA-DOB HLA-DQA1 HLA-DQB2 HLA-E HS3ST3A1 IKZF2 KCNN3 KDM4A KHDRBS3 KRT37
LRRC8D MASTL MFGE8 MORF4L1 MUC22 NDFIP1 NEB NEU1 NOTCH4 NPAS3 NPFFR1 NRSN1 NYAP2 OR14J1 OR2B2 OR2B6 OR2J2 OR2J3 PANX1 PBX3 PDS5B PGBD1 PKD2L1 PLOD2 PLXNA2
POLR1H PRSS16 RAPGEF5 REXO4 RIMS1 SCAND3 SCGN SDHAF3 SLC1A1 SLITRK1 SRBD1 SYT4 TAC1 TEX29 TNXB TRIM26 TRIM39-RPP21 TSBP1 VARS2 VSNL1 WNK1 XCL2 XRCC4 ZNF165 ZNF184
ZNF311 ZNF322 ZNF623 ZSCAN12
